InterPro Predicted Protein Domain Annotations
Organism: Homo sapiens
Source: Harmonizome
Protein domains predicted for gene products based on sequence similarity to known domain signatures

## Tubulin-specific chaperone D, C-terminal
Genes: TBCD

## Ribosomal protein L6
Genes: RPL9

## Multicopper oxidase, type 2
Genes: CP, F8, HEPH, HEPHL1

## Elongation factor Tu-type domain
Genes: EIF5B

## Liver-expressed antimicrobial peptide 2
Genes: LEAP2

## DNA replication factor RFC1, C-terminal
Genes: RFC1

## Delta-aminolevulinic acid dehydratase
Genes: ALAD

## Transmembrane protein 11
Genes: TMEM11

## 60S ribosomal protein L22-like 1
Genes: RPL22L1

## Mitochondrial transcription factor TFB2
Genes: TFB2M

## Ferlin A-domain
Genes: DYSF, FER1L5, MYOF

## Bradykinin receptor family
Genes: BDKRB1, BDKRB2

## Phosphatidylinositol-4, 5-bisphosphate phosphodiesterase gamma
Genes: PLCG1, PLCG2

## Dual specificity tyrosine-phosphorylation-regulated kinase 1A
Genes: DYRK1A

## Microtubule associated protein, tubulin-binding repeat
Genes: MAP2, MAP4, MAPT

## Peroxin/Ferlin domain
Genes: DYSF, FER1L5, MYOF, TECPR1

## Bud-site selection protein, BUD22
Genes: SRFBP1

## Ovary-specific acidic protein
Genes: MGARP

## Glucosidase II beta subunit-like
Genes: ERLEC1, OS9

## Fibroblast growth factor 12
Genes: FGF12

## Ribosomal protein S11
Genes: MRPS11, RPS14

## Transferrin family, iron binding site
Genes: LTF, MELTF, TF

## Nuclear RNA export factor 5
Genes: NXF5

## Tyrosine-protein kinase, HGF/MSP receptor
Genes: MET, MST1R

## Interleukin-1 conserved site
Genes: IL1A, IL1B, IL1RN, IL36RN

## Probable phospholipid-transporting ATPase IF
Genes: ATP11B

## Abhydrolase domain-containing protein 16A
Genes: ABHD16A

## Xanthine/uracil/vitamin C permease
Genes: SLC23A1, SLC23A2, SLC23A3

## Sybindin-like protein
Genes: TRAPPC1, TRAPPC4

## CAP-Gly domain-containing linker protein 4
Genes: CLIP4

